# carbohydrate derivative metabolic process

Organism: Rattus norvegicus
Source: Gene Ontology annotations
Aspect: biological process
Further genes annotated only to more specific terms: 847
Evidence codes: IEA electronic annotation

The chemical reactions and pathways involving carbohydrate derivative.

Genes annotated directly: involved in, IEA (10):
Dck Dnph1 Gckr Gfpt1 Gfpt2 Gpi Hexa Hexb Naglu Tymp

Identifier: GO:1901135
Synonyms: carbohydrate derivative metabolism
Parent terms: is a metabolic process
Child terms with annotated genes: fructose 6-phosphate metabolic process (15); fructose 2,6-bisphosphate metabolic process (6); aminoglycan metabolic process (75); amino sugar metabolic process (42); pentose-phosphate shunt, oxidative branch (4); glycoprotein metabolic process (324); nucleoside metabolic process (53); nucleotide-sugar metabolic process (40); 2'-deoxyribonucleotide metabolic process (46); glycoside metabolic process (20); glucose 1-phosphate metabolic process (1); glyceraldehyde-3-phosphate metabolic process (10); ribose phosphate metabolic process (296); fructose 1,6-bisphosphate metabolic process (7); beta-D-galactose catabolic process via UDP-galactose, Leloir pathway (6); glucose 6-phosphate metabolic process (25); D-xylulose 5-phosphate metabolic process (1); alditol phosphate metabolic process (15); carbohydrate derivative catabolic process (212); carbohydrate derivative biosynthetic process (510); liposaccharide metabolic process (101); amylopectin metabolic process (1)
